GO Biological Process Annotations 2015
Organism: Homo sapiens
Source: Harmonizome

FOXA2, NCOA1, SRF, USF1, USF2 (carbon catabolite activation of transcription; A transcription regulation process in which the presence of one carbon source leads to an increase in the frequency, rate, or extent of transcription of specific genes involved in the metabolism of other carbon sources. (Gene Ontology, GO_0045991))
BCL2, HSH2D, IFI6, SRC (negative regulation of mitochondrial depolarization; Any process that stops, prevents, or reduces the frequency, rate or extent of the change in the membrane potential of the mitochondria from negative to positive. (Gene Ontology, GO_0051902))
SLC22A6 (renal tubular secretion; Secretion of substances from peritubular capillaries into the renal tubules to be incorporated subsequently into the urine. Substances that are secreted include organic anions, ammonia, potassium and drugs. (Gene Ontology, GO_0097254))
NCBP2, PHAX, SNUPN (snrna transport; The directed movement of snRNA, small nuclear ribonucleic acid, into, out of or within a cell, or between cells, by means of some agent such as a transporter or pore. (Gene Ontology, GO_0051030))
CAD, CPS1 (carbamoyl phosphate metabolic process; The chemical reactions and pathways involving carbamoyl phosphate, an intermediate in the urea cycle and other nitrogen compound metabolic pathways. (Gene Ontology, GO_0070408))
ACTN4 (protein localization to tight junction; A process in which a protein is transported to, or maintained in, a location within a tight junction. (Gene Ontology, GO_1902396))
NTRK3 (modulation by virus of host transcription; Any process in which a virus modulates the frequency, rate or extent of its host's transcription. (Gene Ontology, GO_0019056))
IL9 (regulation of interleukin-5 biosynthetic process; Any process that modulates the frequency, rate or extent of the chemical reactions and pathways resulting in the formation of interleukin-5. (Gene Ontology, GO_0045405))
BRDT (histone displacement; The removal of histones, including histone dimers, from nucleosomes within chromatin. (Gene Ontology, GO_0001207))
NHERF1 (renal phosphate ion absorption; A renal system process in which phosphate ions are taken up from the collecting ducts and proximal and distal loops of the nephron. In non-mammalian species, absorption may occur in related structures. (Gene Ontology, GO_0097291))
PRKCA, PRKCB (histone h3-t6 phosphorylation; The modification of histone H3 by the addition of an phosphate group to a threonine residue at position 6 of the histone. (Gene Ontology, GO_0035408))
SETD2 (histone h3-k36 trimethylation; The modification of histone H3 by addition of three methyl groups to lysine at position 36 of the histone. (Gene Ontology, GO_0097198))
GPR37, HPRT1, MAOB, PARK7 (positive regulation of dopamine metabolic process; Any process that activates or increases the frequency, rate or extent of the chemical reactions and pathways involving dopamine. (Gene Ontology, GO_0045964))
DSCC1, ESCO1, ESCO2 (post-translational protein acetylation; The addition of an acetyl group to one or more amino acids in a protein, occurring after the protein has been completely translated and released from the ribosome. (Gene Ontology, GO_0034421))
LILRB1, TNFRSF21, TNFRSF9 (negative regulation of interleukin-10 secretion; Any process that stops, prevents or reduces the frequency, rate or extent of interleukin-10 secretion. (Gene Ontology, GO_2001180))
S100A8, S100A9, SLC30A7, SLC30A8 (sequestering of zinc ion; The process of binding or confining zinc ions such that they are separated from other components of a biological system. (Gene Ontology, GO_0032119))
DGUOK (guanosine metabolic process; The chemical reactions and pathways involving guanine, guanine riboside, a nucleoside with a wide species distribution. (Gene Ontology, GO_0008617))
TEAD3, YAP1 (positive regulation of stem cell maintenance; Any process that activates or increases the frequency, rate or extent of stem cell maintenance. (Gene Ontology, GO_1902459))
CHEK1, KIF11, NEK2 (regulation of mitotic centrosome separation; Any process that modulates the frequency, rate or extent of the separation of duplicated centrosome components at the beginning of mitosis. (Gene Ontology, GO_0046602))
LRRK2 (negative regulation of peroxidase activity; Any process that stops, prevents or reduces the frequency, rate or extent of peroxidase activity. (Gene Ontology, GO_2000469))
RDH13 (response to high light intensity; Any process that results in a change in state or activity of a cell or an organism (in terms of movement, secretion, enzyme production, gene expression, etc.) as a result of a high light intensity stimulus. (Gene Ontology, GO_0009644))
FLCN, PID1 (negative regulation of atp biosynthetic process; Any process that stops, prevents or reduces the frequency, rate or extent of ATP biosynthetic process. (Gene Ontology, GO_2001170))
AQP1 (proximal convoluted tubule segment 2 development; The process whose specific outcome is the progression of the S2 portion of the proximal convoluted tubule over time, from its formation to the mature structure. The S2 portion of the tubule is involved in reabsorption of water and sodium chloride. (Gene Ontology, GO_0072032))
CCL21, CD34 (mesangial cell-matrix adhesion; The binding of a mesangial cell to the extracellular matrix via adhesion molecules. A mesangial cell is a cell that encapsulates the capillaries and venules in the kidney. (Gene Ontology, GO_0035759))
EIF5A, EIF5A2, EIF5AL1 (translational frameshifting; A mechanism whereby different proteins may result from a single mRNA molecule, due to a change in the parsing of three nucleotides per codon relative to an initiating AUG codon. (Gene Ontology, GO_0006452))
CCR2, CD300A (negative regulation of eosinophil activation; Any process that stops, prevents or reduces the frequency, rate or extent of eosinophil activation. (Gene Ontology, GO_1902567))
APOD, CCL2, GCSAM, PADI2, WASL (negative regulation of lymphocyte migration; Any process that stops, prevents or reduces the frequency, rate or extent of lymphocyte migration. (Gene Ontology, GO_2000402))
FXYD5, KIFAP3 (regulation of calcium-dependent cell-cell adhesion; Any process that modulates the frequency, rate or extent of the attachment of one cell to another cell via adhesion molecules that require the presence of calcium for the interaction. (Gene Ontology, GO_0046586))
GCNT1, GOLPH3 (cell adhesion molecule production; The appearance of a cell adhesion molecule due to biosynthesis or secretion. (Gene Ontology, GO_0060352))
EXOSC2, EXOSC3 (polyadenylation-dependent snorna 3'-end processing; Any process involved in forming the mature 3' end of a snoRNA molecule linked to prior polyadenylation of the 3'-end of the precursor snoRNA. (Gene Ontology, GO_0071051))
